Organism: Mus musculus
Source: MSigDB 2026.2.Mm, GO biological process

Members (143):
Abcb6, Abtb2, Adal, Adh4, Adh5, Adk, Ahr, Aifm2, Akr1a1, Aldh1a1, Aldh1a7, Aldh2, Aldh3a1, Alox5ap, Ambp, Apoa4, Apoe, Apom, Aqp8, Atox1, Atp7a, Atp7b, Cat, Ccs, Cd36,
Cers1, Clic1, Clybl, Cp, Cygb, Cyp1b1, Dhfr, Duox2, Edn1, Ednra, Epx, Esd, Fabp1, Fancc, Fbln5, Gatd1, Gch1, Glo1, Gpx1, Gpx2, Gpx3, Gpx4, Gpx5, Gpx6, Gpx7,
Gpx8, Gsr, Gsta1, Gsta2, Gsta3, Gsta5, Gstk1, Gstm5, Gstm7, Gsto1, Gsto2, Gstp1, Gstp2, Gstp3, Gstt1, Gstt2, Gstz1, Hagh, Haghl, Hba-a1, Hbb-bh2, Hbb-bs, Kcnc2, Lancl1, Lpo,
Ltc4s, Mapk1, Mapk3, Mb, Mgst1, Mgst2, Mgst3, Mpo, Mt3, Mtarc1, Mtarc2, Nfe2l2, Nnt, Nos3, Nqo1, Nxn, Oprd1, Park7, Pgp, Pim1, Pink1, Pnkd, Ppp1r9a, Prdx1, Prdx2,
Prdx3, Prdx4, Prdx5, Prdx6, Prdx6b, Prkn, Prxl2a, Ptges, Ptgs1, Ptgs2, Pxdn, Rab29, Rab40b, Rdh11, Rdh12, Selenos, Selenot, Sesn1, Sesn2, Slc11a1, Slc22a1, Slc22a2, Slc22a3, Slc29a4, Slc39a8,
Sod1, Sod2, Sod3, Srxn1, Sucla2, Suclg1, Tpo, Trp53inp1, Trpa1, Tst, Txn1, Txndc17, Txndc2, Txnrd1, Txnrd2, Txnrd3, Ubiad1, Upk3bl

Gene set: GOBP_CELLULAR_RESPONSE_TO_TOXIC_SUBSTANCE
cellular response to toxic substance
Exact source: GO:0097237
